Relations of Homo sapiens ROBO1 in MSigDB transcription factor motif sets, through Pathway Commons

ROBO1 has its expression controlled by BPTF; CDX2; CUX1; ETS2; FOXF2; FOXO4; GATA1; HLF; LEF1; LHX3; NF1; PITX2; PTF1A; TEF; VSX1.